# decreased brain weight

Organism: Mus musculus
Source: Mouse Genome Informatics, Mammalian Phenotype annotations of single-gene genotypes

lower than average weight of the brain

Genes whose perturbation gives this phenotype (110):
- Adcy3 (adenylate cyclase 3): Adcy3<tm1Drs>/Adcy3<tm1Drs> PMID:26868444
- Akt3 (Akt serine/threonine kinase 3): Akt3<tm1Hem>/Akt3<tm1Hem> PMID:15930105
- App (amyloid beta precursor protein): App<tm2Cwe>/App<tm2Cwe> PMID:10200318; App<tm1Cwe>/App<tm1Cwe> PMID:10200318; App<tm2Umu>/App<tm2Umu> PMID:17634375; 2 more
- Aspm (abnormal spindle microtubule assembly): Aspm<Gt(AJ0069)Wtsi>/Aspm<Gt(AJ0069)Wtsi> PMID:20823249; Aspm<Gt(AA0137)Wtsi>/Aspm<Gt(AA0137)Wtsi> PMID:20823249; Aspm<tm1.2Kxi>/Aspm<tm1.2Kxi> PMID:24220505; 2 more
- Ass1 (argininosuccinate synthetase 1): Ass1<fold>/Ass1<fold> PMID:20724589; Ass1<bar>/Ass1<bar> PMID:20724589; Ass1<bar>/Ass1<fold> PMID:20724589
- Atr (ataxia telangiectasia and Rad3 related): Atr<tm1Ofc>/Atr<tm1Ofc> PMID:19620979
- Atxn1 (ataxin 1): Atxn1<tm1Hzo>/Atxn1<+> PMID:12086639
- B4galt2 (UDP-Gal:betaGlcNAc beta 1,4- galactosyltransferase, polypeptide 2): B4galt2<tm1Masn>/B4galt2<tm1Masn> PMID:19265195
- Bckdk (branched chain ketoacid dehydrogenase kinase): Bckdk<Gt(VICT48)710Lex>/Bckdk<Gt(VICT48)710Lex> PMID:16875466
- Cacna2d2 (calcium channel, voltage-dependent, alpha 2/delta subunit 2): Cacna2d2<du>/Cacna2d2<du> PMID:4111750
- Cav1 (caveolin 1, caveolae protein): Cav1<tm1Mls>/Cav1<tm1Mls> PMID:16750274
- Ccdc92 (coiled-coil domain containing 92): Ccdc92<tm1b(KOMP)Mbp>/Ccdc92<tm1b(KOMP)Mbp>
- Cdk5rap2 (CDK5 regulatory subunit associated protein 2): Cdk5rap2<em1Mama>/Cdk5rap2<em1Mama> PMID:34237032
- Cep135 (centrosomal protein 135): Cep135<em2Mama>/Cep135<em2Mama> PMID:34237032
- Cep55 (centrosomal protein 55): Cep55<tm1a(EUCOMM)Hmgu>/Cep55<tm1a(EUCOMM)Hmgu> PMID:32269212
- Cers1 (ceramide synthase 1): Cers1<to>/Cers1<to> PMID:15248193
- Chmp1a (charged multivesicular body protein 1A): Chmp1a<Gt(XC472)Byg>/Chmp1a<Gt(XC472)Byg> PMID:30044992
- Cit (citron): Cit<tm1Fdc>/Cit<tm1Fdc> PMID:11086988
- Ckb (creatine kinase, brain): Ckb<tm1.1(KOMP)Wtsi>/Ckb<tm1.1(KOMP)Wtsi>
- Clp1 (CLP1, cleavage and polyadenylation factor I subunit): Clp1<tm1.1Pngr>/Clp1<tm1.1Pngr> PMID:24766809
- Copb2 (COPI coat complex subunit beta 2): Copb2<em1Rstot>/Copb2<em2Rstot> PMID:29036432
- Cpap (centrosome assembly and centriole elongation protein): Cpap<tm1a(EUCOMM)Wtsi>/Cpap<tm1a(EUCOMM)Wtsi> PMID:23166506
- Cpt1c (carnitine palmitoyltransferase 1c): Cpt1c<tm1b(EUCOMM)Wtsi>/Cpt1c<tm1b(EUCOMM)Wtsi>
- Csmd3 (CUB and Sushi multiple domains 3): Csmd3<em1Yawa>/Csmd3<em1Yawa> PMID:35245678
- Ctsf (cathepsin F): Ctsf<tm1Hap>/Ctsf<tm1Hap> PMID:16508006
- Cyp27a1 (cytochrome P450, family 27, subfamily a, polypeptide 1): Cyp27a1<tm1Elt>/Cyp27a1<tm1Elt> PMID:11001949
- Dedd (death effector domain-containing): Dedd<tm1Tmiy>/Dedd<tm1Tmiy> PMID:17283331
- Dnajc30 (DnaJ heat shock protein family (Hsp40) member C30): Dnajc30<tm1(KOMP)Vlcg>/Dnajc30<tm1(KOMP)Vlcg> PMID:30318146
- Dusp8 (dual specificity phosphatase 8): Dusp8<em1(IMPC)Mbp>/Dusp8<em1(IMPC)Mbp>
- Dyrk1a (dual-specificity tyrosine phosphorylation regulated kinase 1a): Dyrk1a<tm1Mla>/Dyrk1a<+> PMID:12192061; Dyrk1a<em1Kzy>/Dyrk1a<+> PMID:29223763
- Eef1d (eukaryotic translation elongation factor 1 delta): Eef1d<tm1.2Mkma>/Eef1d<tm1.2Mkma> PMID:30333725
- Emx1 (empty spiracles homeobox 1): Emx1<tm1.1(KOMP)Vlcg>/Emx1<tm1.1(KOMP)Vlcg>
- Fbxo41 (F-box protein 41): Fbxo41<tm1(KOMP)Vlcg>/Fbxo41<tm1(KOMP)Vlcg> PMID:26063905
- Ghr (growth hormone receptor): Ghr<tm1Jjk>/Ghr<tm1Jjk> PMID:15231300
- Gkn2 (gastrokine 2): Gkn2<tm1.1(KOMP)Vlcg>/Gkn2<tm1.1(KOMP)Vlcg>
- Gnpat (glyceronephosphate O-acyltransferase): Gnpat<tm1Just>/Gnpat<tm1Just> PMID:19270340
- Gpc1 (glypican 1): Gpc1<Gt(GST062)Byg>/Gpc1<Gt(GST062)Byg> PMID:19732411; Gpc1<em1(IMPC)Mbp>/Gpc1<em1(IMPC)Mbp>
- Grn (granulin): Grn<tm1.1Hiok>/Grn<+> PMID:29382817
- Hap1 (huntingtin-associated protein 1): Hap1<tm1Hay>/Hap1<tm1Hay> PMID:11971876
- Hdac2 (histone deacetylase 2): Hdac2<Gt(W035F03)Joe>/Hdac2<Gt(W035F03)Joe> PMID:17909008
- Hfe (homeostatic iron regulator): Hfe<tm2Sly>/Hfe<tm2Sly> PMID:24439478
- Hsd17b2 (hydroxysteroid (17-beta) dehydrogenase 2): Hsd17b2<tm1Mpo>/Hsd17b2<tm1Mpo> PMID:18048640
- Htra2 (HtrA serine peptidase 2): Htra2<tm1Jdo>/Htra2<tm1Jdo> PMID:15509788
- Kif14 (kinesin family member 14): Kif14<lag>/Kif14<lag> PMID:23308235
- Kifbp (kinesin family binding protein): Kifbp<em1Hmy>/Kifbp<em1Hmy> PMID:29192291; Kifbp<em2Hmy>/Kifbp<em2Hmy> PMID:29192291
- Lama2 (laminin, alpha 2): Lama2<dy>/Lama2<dy> PMID:2989438
- Mbd1 (methyl-CpG binding domain protein 1): Mbd1<tm1Fhg>/Mbd1<tm1Fhg> PMID:12748381
- Mecp2 (methyl CpG binding protein 2): Mecp2<tm1.1Jae>/Mecp2<+> PMID:15069197; Mecp2<tm1.1Jae>/Y PMID:11242118; Mecp2<tm1Pplt>/Y PMID:16467389; 8 more
- Minpp1 (multiple inositol polyphosphate histidine phosphatase 1): Minpp1<em1Vca>/Minpp1<em1Vca> PMID:33257696
- Mir124a-1 (microRNA 124a-1): A930011O12Rik/Mir124a-1<tm1Tfur>/A930011O12Rik/Mir124a-1<tm1Tfur> PMID:21857657
- Mir124a-1hg (Mir124-1 host gene (non-protein coding)): Mir124a-1hg<tm1Tfur>/Mir124a-1hg<tm1Tfur> PMID:21857657
- Msi2 (musashi RNA-binding protein 2): Msi2<em1(IMPC)Mbp>/Msi2<em1(IMPC)Mbp>
- Myt1l (myelin transcription factor 1-like): Myt1l<em1Jdd>/Myt1l<+> PMID:34614421
- Ncald (neurocalcin delta): Ncald<tm1.1(KOMP)Vlcg>/Ncald<tm1.1(KOMP)Vlcg> PMID:30853885
- Ncaph2 (non-SMC condensin II complex, subunit H2): Ncaph2<nes>/Ncaph2<nes> PMID:27737959
- Nde1 (nudE neurodevelopment protein 1): Nde1<tm1Caw>/Nde1<tm1Caw> PMID:15473967
- Negr1 (neuronal growth regulator 1): Negr1<tm1b(KOMP)Wtsi>/Negr1<tm1b(KOMP)Wtsi>
- Npc1 (NPC intracellular cholesterol transporter 1): Npc1<m1N>/Npc1<m1N> PMID:18160655; Npc1<m1N>/Npc1<m1N> PMID:24391715
- Nrdc (nardilysin convertase): Nrdc<tm1Eiin>/Nrdc<tm1Eiin> PMID:19935654
- Ogt (O-linked N-acetylglucosamine (GlcNAc) transferase (UDP-N-acetylglucosamine:polypeptide-N-acetylglucosaminyl transferase)): Ogt<em1Dvaa>/Y PMID:38566589
- Otx1 (orthodenticle homeobox 1): Otx1<tm1Asim>/Otx1<tm1Asim> PMID:9477321; Otx1<tm3(OTX2)Asim>/Otx1<tm3(OTX2)Asim> PMID:10068635; Otx1<tm1Asim>/Otx1<tm1Asim> PMID:10068635; 1 more
- Pah (phenylalanine hydroxylase): Pah<em1Skym>/Pah<em1Skym> PMID:33790381
- Pdcd6ip (programmed cell death 6 interacting protein): Pdcd6ip<em1(IMPC)Mbp>/Pdcd6ip<em1(IMPC)Mbp>
- Peli1 (pellino 1): Peli1<tm1b(EUCOMM)Wtsi>/Peli1<tm1b(EUCOMM)Wtsi>
- Pfdn5 (prefoldin 5): Pfdn5<nmf5a>/Pfdn5<nmf5a> PMID:20956523
- Pikfyve (phosphoinositide kinase, FYVE type zinc finger containing): Pikfyve<Gt(AT0926)Wtsi>/Pikfyve<Gt(AT0926)Wtsi> PMID:23047693
- Plppr4 (phospholipid phosphatase related 4): Plppr4<tm1Roni>/Plppr4<tm1Roni> PMID:19766573
- Pogz (pogo transposable element with ZNF domain): Pogz<em1Tnkw>/Pogz<+> PMID:32103003
- Pole4 (polymerase (DNA-directed), epsilon 4 (p12 subunit)): Pole4<tm1(KOMP)Vlcg>/Pole4<tm1(KOMP)Vlcg> PMID:29754823
- Ppt1 (palmitoyl-protein thioesterase 1): Ppt1<tm1Aj>/Ppt1<tm1Aj> PMID:15649713; Ppt1<tm1Hof>/Ppt1<tm1Hof> PMID:22031903
- Ppt2 (palmitoyl-protein thioesterase 2): Ppt2<tm1Hof>/Ppt2<tm1Hof> PMID:14528005
- Pqbp1 (polyglutamine binding protein 1): Pqbp1<em1Jhhan>/Pqbp1<em1Jhhan> PMID:39037895; Pqbp1<em1Jhhan>/Y PMID:39037895
- Rabl2 (RAB, member RAS oncogene family-like 2): Rabl2<tm1.1(KOMP)Wtsi>/Rabl2<tm1.1(KOMP)Wtsi>
- Rbfox3 (RNA binding protein, fox-1 homolog (C. elegans) 3): Rbfox3<tm1a(EUCOMM)Hmgu>/Rbfox3<tm1a(EUCOMM)Hmgu> PMID:26619789
- Rere (arginine glutamic acid dipeptide (RE) repeats): Rere<eyes3>/Rere<om> PMID:23451234
- Rnf10 (ring finger protein 10): Rnf10<em1(IMPC)Mbp>/Rnf10<em1(IMPC)Mbp>
- Rspo1 (R-spondin 1): Rspo1<tm1.1(KOMP)Vlcg>/Rspo1<tm1.1(KOMP)Vlcg>
- Sbf1 (SET binding factor 1): Sbf1<em1(IMPC)Mbp>/Sbf1<em1(IMPC)Mbp>
- Scn1a (sodium channel, voltage-gated, type I, alpha): Scn1a<tm1Kzy>/Scn1a<tm1Kzy> PMID:17537961
- Sfrp1 (secreted frizzled-related protein 1): Sfrp1<tm1Bsk>/Sfrp1<tm1Bsk> PMID:14976225
- Shh (sonic hedgehog signaling molecule): Shh<tm1.1Rseg>/Shh<tm1.1Rseg> PMID:19287388; Shh<tm1Amc>/Shh<tm1.1Rseg> PMID:19287388
- Sirt1 (sirtuin 1): Sirt1<tm1Mcby>/Sirt1<tm1Mcby> PMID:18335035
- Slc1a4 (solute carrier family 1 (glutamate/neutral amino acid transporter), member 4): Slc1a4<em2Tmg>/Slc1a4<em2Tmg> PMID:37642681
- Slc2a1 (solute carrier family 2 (facilitated glucose transporter), member 1): Slc2a1<tm1Dcdv>/Slc2a1<+> PMID:16497725
- Snord116 (small nucleolar RNA, C/D box 116 cluster): Snord116<tm1.1Uta>/Snord116<+>
- Snph (syntaphilin): Snph<tm1.1(KOMP)Vlcg>/Snph<tm1.1(KOMP)Vlcg>
- Sp9 (trans-acting transcription factor 9): Sp9<tm1.1Zyan>/Sp9<tm1.1Zyan> PMID:27452460
- Spg11 (SPG11, spatacsin vesicle trafficking associated): Spg11<Gt(EUCE0085f05)Hmgu>/Spg11<Gt(EUCE0085f05)Hmgu> PMID:26284655
- Ssbp2 (single-stranded DNA binding protein 2): Ssbp2<tm1b(KOMP)Wtsi>/Ssbp2<tm1b(KOMP)Wtsi>
- Sun1 (Sad1 and UNC84 domain containing 1): Sun1<tm1.1Ktj>/Sun1<tm1.1Ktj> PMID:26035387
- Syn2 (synapsin II): Syn2<tm1Pggd>/Syn2<tm1Pggd> PMID:9513186
- Tcf4 (transcription factor 4): Tcf4<em1Bdph>/? PMID:29222403; Tcf4<em2Bdph>/? PMID:29222403
- Tert (telomerase reverse transcriptase): Tert<tm2.1Rdp>/Tert<tm2.1Rdp> PMID:21113150
- Tg (thyroglobulin): Tg<cog>/Tg<cog> PMID:1508304
- Thoc2 (THO complex 2): Thoc2<em1Gecz>/Y PMID:38331934
- Tkt (transketolase): Tkt<tm1Jpi>/Tkt<+> PMID:12167708
- tmgc6: tmgc6/tmgc6 PMID:12546822
- Trappc9 (trafficking protein particle complex 9): Trappc9<tm1a(EUCOMM)Wtsi>/Trappc9<tm1a(EUCOMM)Wtsi> PMID:32877400; Trappc9<tm1a(EUCOMM)Wtsi>/Trappc9<+> PMID:32877400
- Trim67 (tripartite motif-containing 67): Trim67<tm1.2Slgu>/Trim67<tm1.2Slgu> PMID:29911180
- Trmt10a (tRNA methyltransferase 10A): Trmt10a<em1Tomik>/Trmt10a<em1Tomik> PMID:38950903
- Ube3a (ubiquitin protein ligase E3A): Ube3a<tm1Jwf>/Ube3a<+> PMID:11895368
- Ubqln4 (ubiquilin 4): Ubqln4<em1(IMPC)Mbp>/Ubqln4<em1(IMPC)Mbp>
- Vamp7 (vesicle-associated membrane protein 7): Vamp7<tm1.1Ics>/Y PMID:22323709
- Vcp (valosin containing protein): Vcp<tm1.1Hiok>/Vcp<+> PMID:34130995
- Wdr62 (WD repeat domain 62): Wdr62<tm1.1Jfch>/Wdr62<tm1.1Jfch> PMID:31197141
- Zdhhc13 (zinc finger, DHHC domain containing 13): Zdhhc13<Gt(AC0492)Wtsi>/Zdhhc13<Gt(AC0492)Wtsi> PMID:23077216
- Zdhhc17 (zinc finger, DHHC domain containing 17): Zdhhc17<Gt(RRJ233)Byg>/Zdhhc17<Gt(RRJ233)Byg> PMID:21775500
- Zfp462 (zinc finger protein 462): Zfp462<Tn(pb-Act-RFP)1.090115023-HRAZhu>/Zfp462<+> PMID:27621227
- Zfp521 (zinc finger protein 521): Zfp521<tm1Nohk>/Zfp521<tm1Nohk> PMID:24676388
- Zfyve26 (zinc finger, FYVE domain containing 26): Zfyve26<tm1.1Cahb>/Zfyve26<tm1.1Cahb> PMID:24367272

Identifier: MP:0002175
Synonyms: low brain weight; reduced brain weight
Parent terms: is a decreased brain size; is a abnormal brain weight
